Organism: Rattus norvegicus
Source: Rat Genome Database, Mammalian Phenotype annotations

Genes whose perturbation gives this phenotype (1):
- Mir500 (microRNA 500): PMID:27277808

Phenotype: increased miniature inhibitory postsynaptic current frequency
increase in the number of occurrences of miniature inhibitory postsynaptic currents per unit time
Identifier: MP:0014382
Synonyms: elevated mIPSC frequency; increased miniature inhibitory post-synaptic current frequency; increased sIPSC frequency; increased spontaneous inhibitory post-synaptic current frequency
Parent terms: is a abnormal miniature inhibitory postsynaptic current frequency
